Cell type: Fibroblasts, Colon
Species: Mus musculus
Database: singleCellBase
Papers: Macrophages Maintain Epithelium Integrity by Limiting Fungal Product Absorption
Tissue: Colon

Markers, PMID 32970988 (8):
Lamc1 Lamb1 Des Nid1 Dcn Lama4 Tpm2 Acta2
